Organism: Homo sapiens
Source: ChEA3 tissue library, skin
Content: genes co-expressed with the factor in samples of this tissue

Co-expressed genes (300):
KMT2C, VPS13A, SYNE2, AC026348.1, RALGAPA1, SINHCAFP1, LRBA, BRWD1, ASH1L, SMG1P1, SMG1, UBN2, PCM1, SPATA12, BTAF1, AC006994.1, TAOK1, RNF169, ANK3, NR2C2, TEX9, B4GALNT2, ZNF91, CRYBG3, BRAF,
RALGAPA2, ITPR2, MEGF11, DDX17, USP24, MON2, MYCBP2, BIRC6, TET2, CEP350, TIGD1, CMTM2, AC078899.4, RP11-409K20.7, MACF1, VPS13D, ATP13A4, PALMD, NKTR, NIPBL, RP11-286H14.1, BLTP1, RELCH, HMBOX1, PLD1,
RAPGEF5, DOCK4, ARHGEF12, AKAP9, ANKRD36, ZBTB44, PIK3C2G, DICER1, UTRN, PHF3, WDR26, HERC1, SMCHD1, MYSM1, ERVW-1, REL, CCSER1, SMAD2, SECISBP2, DENND4C, RP11-1023L17.1, ATXN7, TRIM33, NHLRC2, SPG11,
GOLGA2P5, UBR5, GIGYF2, AC024560.3, BAZ2B, USP34, SMG1P3, ZBTB37, MAML3, ZNF107, HECTD1, WDFY3, ZNF638, AP000769.1, ZNF460, ANKHD1, RANP5, ZC3H6, ARHGAP32, FRYL, SP3, CLASP2, C1QL3, TUT4, VPS13C,
PHF14, KDM3A, NAIP, ANKRD17, GAPDHP49, BOD1L1, TSHZ2, STARD9, PRSS48, CFLAR, PRP4K, NOTCH2NLA, NEBL, PEX1, MED13, DOP1A, CHD6, RP11-274B21.1, VAV3, CASP12, RP1-19N1.1, HMGB1P35, LNPEP, GK5, CEP192,
REV1, THADA, GCSAM, PPP4R3B, RIF1, ZNF75BP, SNX13, RBM39, KATNAL2, PPP1R12B, RBM17P2, MTND4P23, MPV17L, PARGP1, ATAD2B, ZNF564, ZNF736, PHIP, SUSD4, FAM185A, PAIP2B, SMG1P5, RANBP2, GAB1, NPIPB4,
CPLANE1, HEATR5B, PLA2R1, SPICE1, ZNF644, CYB5R4, SPAG9, DLEU7, PLCG2, RP1-145M24.1, YES1P1, CHD1, ZNF43, ZNF254, CCDC186, METTL21AP1, ATP11B, TPR, BDP1, GSAP, HECTD4, DENND11, KAT6A, XRN1, ATG2B,
KMT2A, KCNK4, NFAT5, STK33, DMTF1, UNC80, ATR, DNHD1, CPEB4, DMXL1, IDE, STRN, ZNF33B, N4BP2, GOLGB1, MYO9A, PBRM1, MED13L, AGO3, CCNL2P1, RP11-402J7.2, FMO2, ARHGEF9, BNIP3P39, TBC1D4,
SCAF11, AKAP13, ANKRD12, AOPEP, BRD10, RP11-124L9.2, PATJ, ZNF519, SYNE1, RBM5, DSC1, RAPGEF6, TARBP1, ZNF117, RBM33, SETX, ALPK1, RP11-484L7.2, KIF27, LRRC37A4P, TMEM161B, FHIP1A, DIP2B, DPY19L2P1, AMELX,
SOS1, ARID1B, PFN1P2, DSC3, CCDC125, BPTF, SESN3, RPL17P19, KDM7A, CACNB4, MBNL3, PCF11, ANKRD36B, SPATA6, PLXDC2, RP11-170N16.1, CLIP1, AC069063.1, TUT7, EXPH5, ALMS1, CDK12, AC004022.8, ABCA12, ADGB,
MTATP6P19, DSG1, KANSL1L, FANCC, TTC34, RABGAP1L, STOX2, CENPC, IGFL4, RBL2, ZNF207, NBPF11, ABCA6, RP11-255H23.2, N4BP2L2, MAP2K4P1, STAG3, TBC1D8, SFR1P1, GCNT1P1, CTNND1, FLG2, CLMN, ITSN2, ELK4,
HLA-DQA1, ZNF493, TRPS1, ARFGEF1, IPCEF1, USF3, RFX3, ACP6, MGA, NF1, TTC39B, OR7E47P, AC073109.2, PTPN3, ATM, SACK1B, CFAP44, GAREM1, POF1B, KIF13B, RP11-308D16.2, SMG1P2, UBR3, WDR7, SFT2D2

Transcription factor: ZNF782 (zinc finger protein 782)
